Organism: Homo sapiens
Source: miEAA, NPInter mature

microRNAs (2):
hsa-miR-125a-3p hsa-miR-138-2-3p

microRNA set: MAP2K7
